Organism: Rattus norvegicus
Source: Rat Genome Database disease ontology annotations
Evidence codes: ISO sequence orthology

Genes annotated directly (1):
- Fgf17 (fibroblast growth factor 17): ISO from OMIM; ISO from ClinVar PMID:23643382

Disease: hypogonadotropic hypogonadism 20 with or without anosmia
A hypogonadotropic hypogonadism that has material basis in heterozygous mutation in the FGF17 gene on chromosome 8p21, sometimes in association with mutations in other genes.
Identifier: DOID:0090082
Synonyms: FGF17-related disorder; HH20
Parent terms: is a autosomal dominant disease; is a hypogonadotropic hypogonadism; is a Olfaction Disorders
